Organism: Homo sapiens
Source: Harmonizome dataset GeneRIF Biological Term Annotations
Set type: biological term
Association: gene-biological term associations from literature-supported statements describing functions of genes
Measurement: association by literature curation

Genes (23):
PF4, PROS1, LARGE1, F11, PLA2G2A, THBD, FGG, TFPI, SERPINA5, PROC, F9, SDC4, F2, HSPG2, F7, TNF, EGR1, F10, ST14, SERPINC1, F5, F8, SPINT1

Set: antithrombin
